PC(24:1(15Z)/20:4(8Z,11Z,14Z,17Z))
Homo sapiens, Harmonizome dataset HMDB Metabolites of Enzymes

Link: http://www.hmdb.ca/metabolites/HMDB08806
Set type: metabolite
Association: protein-metabolite associations by manual literature curation
Measurement: association by literature curation

Genes (77):
- ABCB4 (ATP binding cassette subfamily B member 4)
- APOA5 (apolipoprotein A5)
- ARFGAP1 (ARF GTPase activating protein 1)
- ATP10A (ATPase phospholipid transporting 10A (putative))
- ATP10B (ATPase phospholipid transporting 10B (putative))
- ATP10D (ATPase phospholipid transporting 10D (putative))
- ATP11A (ATPase phospholipid transporting 11A)
- ATP11B (ATPase phospholipid transporting 11B (putative))
- ATP11C (ATPase phospholipid transporting 11C (ATP11C blood group))
- ATP8A1 (ATPase phospholipid transporting 8A1)
- ATP8A2 (ATPase phospholipid transporting 8A2)
- ATP8B1 (ATPase phospholipid transporting 8B1)
- ATP8B2 (ATPase phospholipid transporting 8B2)
- ATP8B3 (ATPase phospholipid transporting 8B3)
- ATP8B4 (ATPase phospholipid transporting 8B4 (putative))
- ATP9A (ATPase phospholipid transporting 9A)
- BDH1 (3-hydroxybutyrate dehydrogenase 1)
- CEPT1 (choline/ethanolamine phosphotransferase 1)
- CHKA (choline kinase alpha)
- CHPT1 (choline phosphotransferase 1)
- CLC (Charcot-Leyden crystal galectin)
- LCAT (lecithin-cholesterol acyltransferase)
- LPCAT1 (lysophosphatidylcholine acyltransferase 1)
- LPCAT2 (lysophosphatidylcholine acyltransferase 2)
- LPCAT3 (lysophosphatidylcholine acyltransferase 3)
- LRAT (lecithin retinol acyltransferase)
- LYPLA1 (lysophospholipase 1)
- LYPLA2 (lysophospholipase 2)
- MOGAT2 (monoacylglycerol O-acyltransferase 2)
- PCTP (phosphatidylcholine transfer protein)
- PCYT1A (phosphate cytidylyltransferase 1A, choline)
- PCYT1B (phosphate cytidylyltransferase 1B, choline)
- PEBP1 (phosphatidylethanolamine binding protein 1)
- PEBP4 (phosphatidylethanolamine binding protein 4)
- PEMT (phosphatidylethanolamine N-methyltransferase)
- PITPNA (phosphatidylinositol transfer protein alpha)
- PITPNB (phosphatidylinositol transfer protein beta)
- PITPNM1 (phosphatidylinositol transfer protein membrane associated 1)
- PITPNM2 (phosphatidylinositol transfer protein membrane associated 2)
- PITPNM3 (PITPNM family member 3)
- PLA2G10 (phospholipase A2 group X)
- PLA2G12A (phospholipase A2 group XIIA)
- PLA2G12B (phospholipase A2 group XIIB)
- PLA2G15 (phospholipase A2 group XV)
- PLA2G1B (phospholipase A2 group IB)
- PLA2G2A (phospholipase A2 group IIA)
- PLA2G2C (phospholipase A2 group IIC)
- PLA2G2D (phospholipase A2 group IID)
- PLA2G2E (phospholipase A2 group IIE)
- PLA2G2F (phospholipase A2 group IIF)
- PLA2G3 (phospholipase A2 group III)
- PLA2G4A (phospholipase A2 group IVA)
- PLA2G4B (phospholipase A2 group IVB)
- PLA2G4C (phospholipase A2 group IVC)
- PLA2G4D (phospholipase A2 group IVD)
- PLA2G4E (phospholipase A2 group IVE)
- PLA2G4F (phospholipase A2 group IVF)
- PLA2G5 (phospholipase A2 group V)
- PLA2G6 (phospholipase A2 group VI)
- PLB1 (phospholipase B1)
- PLCD3 (phospholipase C delta 3)
- PLD1 (phospholipase D1)
- PLD2 (phospholipase D2)
- PLD3 (phospholipase D family member 3)
- PLD4 (phospholipase D family member 4)
- PLD6 (phospholipase D family member 6)
- PLSCR1 (phospholipid scramblase 1)
- PLSCR2 (phospholipid scramblase 2)
- PLSCR3 (phospholipid scramblase 3)
- PLSCR4 (phospholipid scramblase 4)
- PLSCR5 (phospholipid scramblase family member 5)
- PLTP (phospholipid transfer protein)
- PNPLA6 (patatin like domain 6, lysophospholipase)
- PTDSS1 (phosphatidylserine synthase 1)
- SCGB1A1 (secretoglobin family 1A member 1)
- SGMS1 (sphingomyelin synthase 1)
- SGMS2 (sphingomyelin synthase 2)
